Organism: Homo sapiens
Source: miEAA, NPInter mature

microRNAs (1):
hsa-miR-379-3p

microRNA set: CTD-2013M15.1
